Organism: Homo sapiens
Source: miEAA, miRBase Seed family mature

microRNAs (1):
- hsa-miR-4508

microRNA set: CGGGGCU
